Organism: Macaca mulatta
Source: Gene Ontology annotations
Aspect: molecular function
Evidence codes: IBA biological aspect of ancestor; IEA electronic annotation

Genes annotated directly (1):
- TDH: enables, IBA; IEA

GO term: L-threonine 3-dehydrogenase activity
Catalysis of the reaction: L-threonine + NAD+ = (2S)-2-amino-3-oxobutanoate + NADH + H+.
Identifier: GO:0008743
Parent terms: is a oxidoreductase activity, acting on the CH-OH group of donors, NAD or NADP as acceptor
